mmu-miR-182-3p
Mus musculus, DIANA-TarBase v9

Targets supported by HITS-CLIP (3):
Dr1, Dram2, Icos
